cytosine metabolic process (GO:0019858)
Mus musculus, miEAA, GO Annotations indirect mature

microRNAs (32):
mmu-miR-136-5p, mmu-miR-155-5p, mmu-miR-1931, mmu-miR-19a-3p, mmu-miR-19b-3p, mmu-miR-297b-3p, mmu-miR-340-5p, mmu-miR-344d-3p, mmu-miR-344e-3p, mmu-miR-369-3p, mmu-miR-374b-5p, mmu-miR-378a-3p, mmu-miR-410-3p, mmu-miR-466a-3p, mmu-miR-466d-3p, mmu-miR-466d-5p, mmu-miR-466e-3p, mmu-miR-466f-3p, mmu-miR-466h-5p, mmu-miR-466i-5p, mmu-miR-466j, mmu-miR-466k, mmu-miR-466l-5p, mmu-miR-466m-5p, mmu-miR-466n-3p,
mmu-miR-466n-5p, mmu-miR-467f, mmu-miR-467g, mmu-miR-669m-3p, mmu-miR-669m-5p, mmu-miR-679-3p, mmu-miR-875-3p
